# PIK3C2B (phosphatidylinositol-4-phosphate 3-kinase catalytic subunit type 2 beta)

Organism: Homo sapiens
Source: KEA3, GTEx.coexp library
Content: genes co-expressed with the kinase across GTEx samples

Co-expressed genes (300):
KRT10, HLA-DQB2, ELOVL1, TNFRSF19, LYPD3, PLEKHN1, FLG2, REEP4, SLC6A9, ANO9, RCC2, NOTCH1, DAAM1, IL37, MAF, CDC42BPG, PRKD2, ICOSLG, MAP3K1, GJB3, RHBDL2, ASPRV1, CYP4F22, SERPINA12, SLURP1,
UNC93A, IGFL3, EFNB2, SPTSSB, CLTB, CLDN1, WNT16, SH3BP2, ETV3, GGT6, NCKAP5, TET3, PKP1, KRT1, TTC39B, SULT2B1, SLC39A2, KLF3, LORICRIN, EFNB1, ETS2, RAB14, STAP2, ZNF750, TRPM1,
SACK1B, SYT8, RAB25, BPIFC, TLCD3A, ALOX12B, JUP, ATP6V1C2, SP6, DGKA, MYCL, RORA, WFDC5, POF1B, TMEM45A, LIPM, ALDH3B2, LINC01254, EFNA4, SDR9C7, PKP3, HS3ST6, PGLYRP3, KCNK7, MINK1,
CELSR1, LGALS7, DSP, LINC02560, IFFO2, BLMH, ATAD2B, ACBD3-AS1, NHSL1, PPP1R14C, MLIP-IT1, ABCA12, C3orf52, PGLYRP4, CAMSAP3, LINC00640, RNF39, MST1R, IL36B, IL20RB, SEMA3F, TP63, TMPRSS13, MLANA, SDR16C5,
TRIM29, KLK7, SERPINB12, THEM5, MTA2, DLX5, GRHL2, TUFT1, ABHD12B, SPTLC3, IL36RN, SERPINB7, IGFL2, LRP4-AS1, IRX4, EXPH5, CCDC120, LGALSL, PTPRF, INAVA, ESRP1, ALOXE3, STK24, SGPL1, CLEC1A,
KPRP, GPR87, KLK11, PLA2G4E, SLC35F2, KLF8, DEGS1, TGM5, CERS3, RNF227, AHNAK2, LINC02247, MAGI1-IT1, GLTP, PERP, DSC3, FLG, RARG, ACER1, CARD14, CDHR1, SPINT1, ELOVL4, RAPGEFL1, NECTIN1,
LIPK, TNS4, ANKRD35, KLK5, DAPL1, DSC1, DEGS2, PLA2G3, CWH43, GJB4, IRF6, CD1A, SPNS2, OVCH2, SACK1C, GSDMC, DOCK6, PCDH1, LY6G6C, SDC1, WNT3, RDH13, SACK1G, NCCRP1, KRT14,
IL20RA, PTK6, ADGRF4, CA13, LINC01290, IL17RE, AADACL2, EPHB3, RASGEF1B, NKPD1, FRMD4B, FOXN1, RDH12, ZNF121, ZNF440, ZNF385A, XKRX, RASSF10, ZBTB7B, KRTDAP, POU2F3, SH2D3A, KLRF2, ACVR1B, STARD5,
NRARP, GPRIN2, TFAP2A, ADAM15, PLA2G4E-AS1, VAV3, CASP14, HOPX, SPPL3, NIPAL4, PSAPL1, F2RL1, EPHX3, ACVR2A, VPS36, LAD1, ALS2CL, IL18, SLC10A6, HR, CTNNBIP1, HOXC13-AS, GAN, KRT80, FAM110A,
LYPD6B, KRT77, WNT7B, CXADR, LRIT2, F11R, ELL3, NECTIN4, CYP27C1, CLEC2A, TANC1, TMEM79, ADGRF2P, CAPNS2, HNRNPA1P33, SBSN, IL36R, PLA2G2F, SCEL, EFNA3, GATA3, GAL3ST4, EVPL, GSDMA, VANGL2,
IGSF3, PROM2, EDDM13, COL17A1, ETV7, CHP2, DMKN, CBLC, WNT3A, PPP1R13L, TINCR, OTULIN, DUSP7, CASZ1, CD207, NIPAL1, PLA2G4F, C19orf33, BICD2, LAMA3, KLF5, BNIPL, GJB5, LINC01805, OR5P2,
KPLCE, ATP2C2, MIDEAS, TFAP2C, CALML5, RAB38, PARD6G, LYPD5, CPA4, DSG1, CARD18, SOX7, CDSN, KLC3, RHOV, CENPP, LAMB4, KLF4, ARHGEF5, CTNND1, SDR42E1, GRHL1, ITGA2, DLX3, SERPINB5
